RERE-related neurodevelopmental syndrome
Homo sapiens, Orphanet rare diseases and associated genes

A rare genetic multiple congenital anomalies/dysmorphic syndrome characterized by global developmental delay, intellectual disability, hypotonia, seizures, and autism spectrum disorder. Variable associated features include ophthalmologic anomalies, congenital heart defects, genitourinary defects, and craniofacial dysmorphism (including frontal bossing, epicanthal folds, low-set, posteriorly rotated ears, anteverted nares, and micrognathia). Brain imaging may show thinning of the corpus callosum, white matter abnormalities, ventriculomegaly, and a small cerebellar vermis.

Identifier: ORPHA:494344
Parent terms: is a Multiple congenital anomalies/dysmorphic syndrome-intellectual disability; is a Genetic multiple congenital anomalies/dysmorphic syndrome-intellectual disability

Associated genes (1):
- RERE (arginine-glutamic acid dipeptide repeats): disease-causing germline mutation(s) (loss of function), PMID:27087320
